Gene list: clathrin vesicle coat
Species: Homo sapiens
Database: Harmonizome dataset GO Cellular Component Annotations 2025
Description: A clathrin coat found on a vesicle. (Gene Ontology, GO_0030125)
Link: http://amigo.geneontology.org/amigo/term/GO:0030125
Set type: cellular component
Association: gene-cellular component associations from curated gene annotations
Measurement: association by literature curation

Genes (13):
AP2A1, CLINT1, CLTA, CLTB, ENTHD1, EPN1, EPN2, EPN3, MYCBPAP, NCALD, NECAP1, NECAP2, SYNRG
